Gene set: AVPR1A
Species: Homo sapiens
Database: Harmonizome dataset Pathway Commons Protein-Protein Interactions
Description: arginine vasopressin receptor 1A. The protein encoded by this gene acts as receptor for arginine vasopressin. This receptor belongs to the subfamily of G-protein coupled receptors which includes AVPR1B, V2R and OXT receptors. Its activity is mediated by G proteins which stimulate a phosphatidylinositol-calcium second messenger system. The receptor mediates cell contraction and proliferation, platelet aggregation, release of coagulation factor and glycogenolysis. [provided by RefSeq, Jul 2008] (NCBI Entrez Gene Database, 552)
Link: http://www.ncbi.nlm.nih.gov/gene/552
Set type: interacting protein
Association: protein-protein associations from low-throughput or high-throughput protein-protein interaction data
Measurement: association by data aggregation

Genes (5):
- ARRB2 (arrestin beta 2)
- AVP (arginine vasopressin)
- GRK5 (G protein-coupled receptor kinase 5)
- PRKCA (protein kinase C alpha)
- VIP (vasoactive intestinal peptide)
